Polybetes pythagoricus: curated Gene Ontology annotations
Source: UniProt-GOA
Evidence codes: IDA direct assay

ATP binding (molecular function, GO:0005524)
- A0A286R7K5 (Arginine kinase): enables, IDA PMID:28924503

arginine kinase activity (molecular function, GO:0004054)
- A0A286R7K5: enables, IDA PMID:28924503

phosphorylation (biological process, GO:0016310)
- A0A286R7K5: involved in, IDA PMID:28924503
